Organism: Candida albicans SC5314
Source: Gene Ontology annotations
Aspect: biological process
Evidence codes: IBA biological aspect of ancestor; IEA electronic annotation; IMP mutant phenotype

Genes annotated directly (13):
- AFT2 (Aft2p): acts upstream of or within, IEA
- CFL1 (Cfl1p): acts upstream of or within, IMP PMID:39529282
- CGA1: acts upstream of or within, IEA
- FET3 (ferroxidase): involved in, IBA
- FET31 (Fet31p): involved in, IBA
- FET33 (putative oxidoreductase): acts upstream of or within, IMP PMID:23579686 | involved in, IBA
- FET34 (ferroxidase): acts upstream of or within, IMP PMID:23579686 | involved in, IBA
- FET99 (Fet99p): involved in, IBA
- FRP1 (Frp1p): acts upstream of or within, IEA
- FTR1 (high-affinity iron permease): acts upstream of or within, IMP PMID:18503007
- RIM101 (alkaline-responsive transcriptional regulator): acts upstream of or within, IMP PMID:15554973
- SEF1 (Sef1p): acts upstream of or within, IMP PMID:40543588
- SMF11: acts upstream of or within, IMP PMID:39529282

GO term: cellular response to iron ion starvation
Any process that results in a change in state or activity of a cell (in terms of movement, secretion, enzyme production, gene expression, etc.) as a result of deprivation of iron ions.
Identifier: GO:0010106
Parent terms: is a cellular response to starvation; part of intracellular iron ion homeostasis
